Organism: Homo sapiens
Source: miEAA, MNDR precursor

microRNAs (12):
hsa-mir-21 hsa-mir-214 hsa-mir-206 hsa-mir-382 hsa-mir-34a hsa-mir-503 hsa-mir-146b hsa-mir-411 hsa-mir-130b hsa-mir-29a hsa-mir-141 hsa-mir-431

microRNA set: Bronchopulmonary dysplasia
